CCDC144A (Homo sapiens): relations recorded in curated interaction databases

CCDC144A interacts with RAB28 (IntAct/BioGRID) [PMID 27173435]; TSC22D2 (BioGRID) [PMID 27337956].